Disease: muscular dystrophy-dystroglycanopathy type B5
Species: Mus musculus
Database: Rat Genome Database disease ontology annotations
Description: A congenital muscular dystrophy characterized by autosomal recessive inheritance of muscular dystrophy with variable penetrance of intellectual disability and structural brain abnormalities that has material basis in homozygous or compound heterozygous mutation in the FKRP gene on chromosome 19q13.3.
Identifier: DOID:0110635
Synonyms: congenital muscular dystrophy 1C; congenital muscular dystrophy-dystroglycanopathy with or without impaired intellectual development, type B5; congenital muscular dystrophy, FKRP-related; MDC1C; MDDGB5; muscular dystrophy-dystroglycanopathy (congenital with or without impaired intellectual development), type B, 5
Parent terms: is a autosomal recessive disease; is a muscular dystrophy-dystroglycanopathy type B
Evidence codes: IAGP association of genotype and phenotype; ISO sequence orthology

Genes annotated directly (1):
- Fkrp (fukutin related protein): IAGP from MouseDO; ISO from OMIM; ISO from ClinVar PMID:11592034; 1 more
